Compound: LUF-5978
Species: Homo sapiens
Database: Probes & Drugs

Targets (4):
- ADORA1 (adenosine A1 receptor): cellular pActivity 9.26
- ADORA2A (adenosine A2a receptor): cellular pActivity 6.72
- ADORA2B (adenosine A2b receptor): biochemical pActivity 6.52
- ADORA3 (adenosine A3 receptor): cellular pActivity 7.6
